Organism: Homo sapiens
Source: miEAA, miRTarBase mature

microRNAs (72):
- hsa-miR-6880-5p
- hsa-miR-4633-3p
- hsa-miR-6515-3p
- hsa-miR-128-3p
- hsa-miR-4327
- hsa-miR-7851-3p
- hsa-miR-2116-3p
- hsa-miR-3192-5p
- hsa-miR-4646-5p
- hsa-miR-204-3p
- hsa-miR-196a-5p
- hsa-miR-493-5p
- hsa-miR-1273h-5p
- hsa-miR-532-3p
- hsa-miR-150-5p
- hsa-miR-4713-3p
- hsa-miR-16-5p
- hsa-miR-7106-5p
- hsa-miR-1245a
- hsa-miR-149-3p
- hsa-miR-30b-3p
- hsa-miR-30a-5p
- hsa-miR-1236-3p
- hsa-miR-15a-5p
- hsa-miR-376a-3p
- hsa-miR-769-3p
- hsa-miR-6500-5p
- hsa-miR-4728-5p
- hsa-miR-3689b-3p
- hsa-miR-6883-5p
- hsa-miR-19a-3p
- hsa-miR-4314
- hsa-miR-374a-5p
- hsa-miR-4722-3p
- hsa-miR-299-5p
- hsa-miR-6780a-3p
- hsa-miR-6779-5p
- hsa-miR-6794-3p
- hsa-miR-8079
- hsa-miR-6814-5p
- hsa-miR-6799-5p
- hsa-miR-6851-5p
- hsa-let-7g-5p
- hsa-miR-1298-3p
- hsa-miR-6780a-5p
- hsa-miR-4713-5p
- hsa-miR-19b-3p
- hsa-miR-3689d
- hsa-miR-877-3p
- hsa-miR-6728-3p
- hsa-miR-544a
- hsa-miR-6506-5p
- hsa-miR-619-5p
- hsa-miR-200b-3p
- hsa-miR-450b-3p
- hsa-miR-3689c
- hsa-miR-6881-3p
- hsa-miR-6874-5p
- hsa-miR-1976
- hsa-miR-5193
- hsa-miR-199a-5p
- hsa-miR-136-5p
- hsa-miR-6747-3p
- hsa-miR-7111-3p
- hsa-miR-6134
- hsa-miR-4639-3p
- hsa-miR-638
- hsa-miR-6785-5p
- hsa-miR-660-3p
- hsa-miR-3126-3p
- hsa-miR-3689a-3p
- hsa-miR-6727-3p

microRNA set: RAB21
